Organism: Homo sapiens
Source: TFLink, small- and large-scale evidence (part 1 of 4)

Targets (11693):
A1BG, A2M, A2ML1, AAAS, AACS, AAK1, AAMDC, AAMP, AANAT, AAR2, AARD, AARS1, AARS2, AARSD1, AASDH, AASS, AATF, ABCA1, ABCA2, ABCA3, ABCA5, ABCA7, ABCB10, ABCB6, ABCB8,
ABCB9, ABCC1, ABCC10, ABCC11, ABCC12, ABCC2, ABCC3, ABCC4, ABCC5, ABCC8, ABCD1, ABCD3, ABCD4, ABCE1, ABCF1, ABCF2, ABCF3, ABCG1, ABCG2, ABHD1, ABHD10, ABHD11, ABHD12, ABHD13, ABHD14A,
ABHD14A-ACY1, ABHD14B, ABHD15, ABHD16A, ABHD17A, ABHD17B, ABHD17C, ABHD18, ABHD2, ABHD3, ABHD4, ABHD5, ABHD8, ABI1, ABI2, ABITRAM, ABL1, ABL2, ABLIM1, ABLIM2, ABLIM3, ABR, ABRACL, ABRAXAS1, ABRAXAS2,
ABT1, ABTB1, ABTB2, ABTB3, ACAA1, ACAA2, ACACA, ACACB, ACAD10, ACAD8, ACAD9, ACADM, ACADS, ACADSB, ACADVL, ACAP2, ACAP3, ACAT1, ACAT2, ACBD3, ACBD4, ACBD5, ACBD6, ACBD7, ACCS,
ACD, ACE, ACE2, ACER2, ACER3, ACHE, ACIN1, ACKR1, ACKR2, ACLY, ACO1, ACO2, ACOT13, ACOT7, ACOT8, ACOT9, ACOX1, ACOX3, ACOXL, ACP1, ACP2, ACP5, ACP6, ACRBP, ACSF3,
ACSL1, ACSL3, ACSL5, ACSL6, ACSM3, ACSS1, ACSS2, ACTB, ACTG1, ACTL10, ACTL6A, ACTL6B, ACTL8, ACTMAP, ACTN1, ACTN2, ACTN3, ACTN4, ACTR10, ACTR1A, ACTR1B, ACTR2, ACTR3, ACTR3B, ACTR3C,
ACTR5, ACTR6, ACTR8, ACVR1, ACVR1B, ACVR1C, ACVR2A, ACVR2B, ACY1, ACY3, ACYP1, ACYP2, ADAD2, ADAM10, ADAM11, ADAM15, ADAM17, ADAM18, ADAM22, ADAM29, ADAM32, ADAM8, ADAM9, ADAMTS1, ADAMTS14,
ADAMTS15, ADAMTS17, ADAMTS19, ADAMTS3, ADAMTS6, ADAMTSL4, ADAMTSL5, ADAP1, ADAP2, ADAR, ADARB1, ADAT1, ADAT2, ADAT3, ADCK1, ADCK2, ADCK5, ADCY3, ADCY7, ADD1, ADD3, ADGRA3, ADGRB2, ADGRB3, ADGRD1,
ADGRE2, ADGRE3, ADGRE5, ADGRF2P, ADGRF3, ADGRF4, ADGRG1, ADGRG6, ADGRG7, ADGRL1, ADGRV1, ADH5, ADHFE1, ADI1, ADIPOR1, ADIPOR2, ADIRF, ADISSP, ADK, ADM, ADM2, ADNP, ADNP2, ADO, ADORA1,
ADORA2A, ADPGK, ADPRH, ADPRHL1, ADPRM, ADPRS, ADRA1D, ADRA2B, ADRM1, ADSL, ADSS1, ADSS2, ADTRP, AEBP2, AEN, AFAP1L2, AFDN, AFF1, AFF4, AFG1L, AFG2A, AFG2B, AFG3L2, AFMID, AFTPH,
AGA, AGAP1, AGAP3, AGAP4, AGAP6, AGBL2, AGBL3, AGBL5, AGFG2, AGGF1, AGK, AGL, AGMAT, AGO1, AGO2, AGO3, AGO4, AGPAT1, AGPAT3, AGPAT4, AGPAT5, AGPS, AGR2, AGTPBP1, AGTRAP,
AGXT, AHCTF1, AHCY, AHCYL1, AHCYL2, AHDC1, AHI1, AHNAK, AHNAK2, AHSA1, AHSA2P, AIDA, AIF1, AIF1L, AIFM1, AIFM2, AIFM3, AIG1, AIMP1, AIMP2, AIP, AIRIM, AJUBA, AK1, AK2,
AK4, AK6, AK7, AK9, AKAP1, AKAP10, AKAP11, AKAP13, AKAP17A, AKAP19, AKAP7, AKAP8, AKAP8L, AKAP9, AKIRIN1, AKIRIN2, AKNA, AKNAD1, AKR1A1, AKR1B15, AKR1C2, AKR1D1, AKR7A2, AKT1, AKT1S1,
AKT2, AKTIP, ALAD, ALAS1, ALCAM, ALDH16A1, ALDH18A1, ALDH1A2, ALDH1B1, ALDH2, ALDH3B1, ALDH4A1, ALDH5A1, ALDH6A1, ALDH7A1, ALDH9A1, ALDOA, ALDOC, ALG1, ALG10, ALG10B, ALG11, ALG12, ALG13, ALG14,
ALG1L2, ALG2, ALG3, ALG5, ALG6, ALG8, ALG9, ALKBH1, ALKBH2, ALKBH3, ALKBH4, ALKBH5, ALKBH6, ALKBH7, ALKBH8, ALMS1, ALOX12B, ALOXE3, ALPL, ALS2, ALYREF, AMACR, AMBP, AMBRA1, AMD1,
AMDHD1, AMDHD2, AMER1, AMFR, AMIGO1, AMIGO2, AMIGO3, AMMECR1, AMMECR1L, AMN1, AMOT, AMOTL2, AMPD2, AMPD3, AMT, AMZ2, ANAPC1, ANAPC10, ANAPC11, ANAPC13, ANAPC15, ANAPC16, ANAPC2, ANAPC4, ANAPC5,
ANAPC7, ANG, ANGEL1, ANGEL2, ANGPT1, ANGPTL4, ANGPTL8, ANK1, ANK2, ANK3, ANKAR, ANKDD1A, ANKDD1B, ANKEF1, ANKFY1, ANKHD1, ANKHD1-EIF4EBP3, ANKIB1, ANKLE2, ANKMY1, ANKMY2, ANKRA2, ANKRD10, ANKRD11, ANKRD12,
ANKRD13A, ANKRD13B, ANKRD13C, ANKRD13C-DT, ANKRD13D, ANKRD16, ANKRD17, ANKRD18A, ANKRD2, ANKRD22, ANKRD23, ANKRD24, ANKRD26, ANKRD27, ANKRD28, ANKRD29, ANKRD31, ANKRD34A, ANKRD35, ANKRD36, ANKRD36B, ANKRD36C, ANKRD37, ANKRD39, ANKRD40,
ANKRD40CL, ANKRD42, ANKRD46, ANKRD49, ANKRD50, ANKRD52, ANKRD53, ANKRD54, ANKRD62, ANKRD63, ANKS1A, ANKS3, ANKS6, ANKZF1, ANLN, ANO1, ANO10, ANO6, ANO7, ANO8, ANO9, ANP32A, ANP32B, ANP32E, ANPEP,
ANTKMT, ANTXR2, ANTXRL, ANXA11, ANXA2, ANXA2R, ANXA3, ANXA4, ANXA5, ANXA6, ANXA7, ANXA9, AOPEP, AOX1, AP1AR, AP1B1, AP1G1, AP1G2, AP1M1, AP1M2, AP1S1, AP1S2, AP1S3, AP2A1, AP2A2,
AP2B1, AP2M1, AP2S1, AP3B1, AP3B2, AP3D1, AP3M1, AP3M2, AP3S1, AP3S2, AP4B1, AP4E1, AP4M1, AP4S1, AP5B1, AP5M1, AP5S1, AP5Z1, APAF1, APBA3, APBB1, APBB2, APBB3, APC, APC2,
APEH, APEX1, APEX2, APH1A, APH1B, API5, APIP, APLF, APLP1, APLP2, APMAP, APOA2, APOBEC3A, APOC1, APOD, APOL1, APOL2, APOL4, APOLD1, APOM, APOO, APOOL, APP, APPBP2, APPL1,
APPL2, APRT, APTX, AQP1, AQP10, AQP11, AQP3, AQP6, AQP7, AQR, ARAF, ARAP1, ARAP2, ARAP3, ARB2A, ARC, AREG, AREL1, ARF1, ARF3, ARF4, ARF6, ARFGAP1, ARFGAP2, ARFGAP3,
ARFGEF1, ARFGEF2, ARFGEF3, ARFIP1, ARFIP2, ARFRP1, ARG2, ARGLU1, ARHGAP1, ARHGAP10, ARHGAP11A, ARHGAP11B, ARHGAP12, ARHGAP17, ARHGAP18, ARHGAP19, ARHGAP21, ARHGAP22, ARHGAP23, ARHGAP24, ARHGAP26, ARHGAP27, ARHGAP32, ARHGAP33, ARHGAP4,
ARHGAP42, ARHGAP44, ARHGAP45, ARHGAP5, ARHGAP8, ARHGDIA, ARHGDIB, ARHGDIG, ARHGEF1, ARHGEF10, ARHGEF11, ARHGEF12, ARHGEF16, ARHGEF17, ARHGEF18, ARHGEF19, ARHGEF2, ARHGEF25, ARHGEF26, ARHGEF28, ARHGEF3, ARHGEF37, ARHGEF38, ARHGEF39, ARHGEF5,
ARHGEF6, ARHGEF7, ARID1A, ARID1B, ARID2, ARID3A, ARID3B, ARID4A, ARID4B, ARID5A, ARID5B, ARIH1, ARIH2, ARIH2OS, ARK2C, ARK2N, ARL1, ARL10, ARL13B, ARL14, ARL14EP, ARL15, ARL16, ARL2, ARL2-SNX15,
ARL2BP, ARL3, ARL4A, ARL5A, ARL5B, ARL6, ARL6IP1, ARL6IP5, ARL6IP6, ARL8B, ARLN, ARMC1, ARMC10, ARMC2, ARMC3, ARMC5, ARMC6, ARMC7, ARMC8, ARMC9, ARMCX1, ARMCX2, ARMCX3, ARMCX5, ARMCX6,
ARMH1, ARMH3, ARMH4, ARNT, ARPC1A, ARPC1B, ARPC2, ARPC3, ARPC4, ARPC4-TTLL3, ARPC5, ARPC5L, ARPIN, ARPIN-AP3S2, ARPP19, ARPP21, ARRB1, ARRB2, ARRDC1, ARRDC2, ARRDC3, ARRDC4, ARSB, ARSD, ARSG,
ARSJ, ARSK, ART5, ARV1, ARVCF, ARX, ASAH1, ASAP1, ASAP2, ASB1, ASB13, ASB3, ASB6, ASB7, ASB8, ASB9, ASCC1, ASCC2, ASCC3, ASCL2, ASDURF, ASF1A, ASF1B, ASH1L, ASH2L,
ASIC1, ASIC3, ASIC4, ASL, ASMTL, ASNS, ASNSD1, ASPG, ASPH, ASPHD1, ASPM, ASPSCR1, ASS1, ASTE1, ASTN2, ASXL1, ASXL2, ATAD1, ATAD2, ATAD2B, ATAD3A, ATAD3B, ATAD3C, ATAD5, ATAT1,
ATE1, ATF1, ATF2, ATF3, ATF4, ATF5, ATF6, ATF6B, ATF7, ATF7-NPFF, ATF7IP, ATF7IP2, ATG10, ATG101, ATG12, ATG13, ATG14, ATG16L1, ATG16L2, ATG2A, ATG2B, ATG3, ATG4A, ATG4B, ATG4C,
ATG4D, ATG5, ATG7, ATG9A, ATG9B, ATIC, ATL1, ATL2, ATL3, ATM, ATN1, ATOSA, ATOSB, ATOX1, ATP10B, ATP10D, ATP11C, ATP13A1, ATP13A2, ATP13A3, ATP13A4, ATP1A1, ATP1B1, ATP1B2, ATP1B3,
ATP23, ATP2A2, ATP2A3, ATP2B1, ATP2B2, ATP2B4, ATP2C2, ATP5F1A, ATP5F1B, ATP5F1C, ATP5F1D, ATP5F1E, ATP5IF1, ATP5MC1, ATP5MC2, ATP5MC3, ATP5ME, ATP5MF, ATP5MF-PTCD1, ATP5MG, ATP5MJ, ATP5MK, ATP5PB, ATP5PD, ATP5PF,
ATP5PO, ATP6AP1, ATP6AP1L, ATP6AP2, ATP6V0A1, ATP6V0A2, ATP6V0B, ATP6V0C, ATP6V0D1, ATP6V0E1, ATP6V0E2, ATP6V1A, ATP6V1B2, ATP6V1C1, ATP6V1D, ATP6V1E1, ATP6V1E2, ATP6V1F, ATP6V1G1, ATP6V1G2, ATP6V1G2-DDX39B, ATP6V1H, ATP7A, ATP7B, ATP8A1,
ATP8B1, ATP8B3, ATP8B4, ATP9A, ATP9B, ATPAF2, ATPSCKMT, ATR, ATRAID, ATRIP, ATRN, ATRX, ATXN1, ATXN10, ATXN1L, ATXN2, ATXN2L, ATXN3, ATXN7, ATXN7L1, ATXN7L3, AUH, AUNIP, AUP1, AURKA,
AURKAIP1, AURKB, AURKC, AVEN, AVL9, AVPI1, AVPR2, AXDND1, AXIN1, AXIN2, AXL, AZI2, AZIN1, AZIN2, B2M, B3GALNT1, B3GALNT2, B3GALT4, B3GALT6, B3GAT3, B3GLCT, B3GNT3, B3GNT4, B4GALNT1, B4GALT1,
B4GALT2, B4GALT3, B4GALT4, B4GALT5, B4GALT7, B4GAT1, B9D1, B9D2, BAALC, BABAM1, BABAM2, BACE2, BACH1, BACH2, BAD, BAG1, BAG3, BAG4, BAG5, BAG6, BAHCC1, BAHD1, BAIAP2, BAIAP2L1, BAIAP2L2,
BAIAP3, BAK1, BANF1, BANF2, BANP, BAP1, BAP18, BARD1, BARHL1, BARX2, BATF, BATF2, BATF3, BAX, BAZ1A, BAZ1B, BAZ2A, BAZ2B, BBC3, BBIP1, BBLN, BBOF1, BBS1, BBS10, BBS12,
BBS4, BBS5, BBS7, BBS9, BBX, BCAM, BCAP29, BCAP31, BCAR1, BCAR3, BCAS1, BCAS2, BCAS3, BCAS4, BCAT1, BCAT2, BCCIP, BCDIN3D, BCKDHA, BCKDHB, BCKDK, BCL10, BCL11A, BCL11B, BCL2,
BCL2L1, BCL2L11, BCL2L12, BCL2L13, BCL2L14, BCL2L15, BCL2L2, BCL3, BCL6, BCL7B, BCL7C, BCL9L, BCLAF1, BCORL1, BCR, BCS1L, BDH2, BDKRB2, BDP1, BECN1, BEGAIN, BEND3, BEND6, BET1, BET1L,
BEX2, BEX4, BFAR, BFSP1, BHLHA15, BHLHE40, BHLHE41, BICD1, BICD2, BICDL1, BICRA, BICRAL, BID, BIK, BIN1, BIN3, BIRC2, BIRC3, BIRC5, BIRC6, BIRC7, BIVM, BIVM-ERCC5, BKGD, BLCAP,
BLK, BLM, BLMH, BLNK, BLOC1S1, BLOC1S2, BLOC1S3, BLOC1S4, BLOC1S5, BLOC1S5-TXNDC5, BLOC1S6, BLTP1, BLTP2, BLVRA, BLVRB, BLZF1, BMAL1, BMERB1, BMF, BMI1, BMP2K, BMP4, BMP6, BMP7, BMP8A,
BMP8B, BMPR1A, BMPR1B, BMPR2, BMS1, BNIP1, BNIP2, BNIP3, BNIP3L, BNIPL, BOD1, BOD1L1, BOK, BOLA1, BOLA3, BOP1, BORA, BORCS5, BORCS6, BORCS7, BORCS7-ASMT, BORCS8, BPGM, BPHL, BPI,
BPIFB2, BPNT1, BPTF, BRAF, BRAP, BRAT1, BRCA1, BRCA2, BRD10, BRD2, BRD3, BRD3OS, BRD8, BRD9, BRF1, BRF2, BRI3, BRI3BP, BRICD5, BRIP1, BRIX1, BRK1, BRME1, BRMS1, BRMS1L,
BROX, BRPF1, BRPF3, BRSK1, BRWD1, BRWD3, BSCL2, BSDC1, BSG, BSN, BST2, BTAF1, BTBD1, BTBD10, BTBD19, BTBD3, BTBD6, BTBD7, BTBD8, BTBD9, BTC, BTD, BTF3, BTF3L4, BTG1,
BTK, BTNL8, BTNL9, BTRC, BUB1, BUB1B, BUB3, BUD13, BUD23, BUD31, BYSL, BZW1, BZW2, C10orf143, C10orf53, C11orf21, C11orf24, C11orf65, C11orf68, C11orf71, C11orf91, C11orf96, C11orf97, C11orf98, C12orf43,
C12orf57, C12orf60, C12orf76, C14orf119, C14orf132, C14orf93, C15orf40, C15orf61, C16orf46, C16orf86, C16orf95, C17orf100, C17orf75, C18orf21, C18orf32, C18orf54, C19orf12, C19orf25, C19orf33, C19orf38, C19orf44, C19orf47, C19orf48P, C19orf53, C19orf67,
C19orf73, C19orf81, C1D, C1GALT1, C1GALT1C1, C1orf105, C1orf116, C1orf122, C1orf159, C1orf174, C1orf198, C1orf21, C1orf216, C1orf226, C1orf232, C1orf35, C1orf50, C1orf52, C1orf53, C1orf56, C1orf74, C1QA, C1QBP, C1QC, C1QL1,
C1QTNF1, C1QTNF6, C1RL, C2, C20orf141, C20orf96, C21orf58, C21orf91, C22orf23, C22orf46P, C2CD2, C2CD2L, C2CD3, C2CD4A, C2CD5, C2orf15, C2orf42, C2orf68, C2orf69, C2orf72, C2orf76, C2orf81, C2orf92, C3orf38, C3orf52,
C3orf80, C3orf85, C3orf86P, C4orf33, C4orf36, C4orf46, C4orf51, C5AR1, C5AR2, C5orf15, C5orf22, C5orf24, C5orf34, C5orf63, C5orf67, C6orf120, C6orf132, C6orf136, C6orf141, C6orf47, C6orf52, C6orf62, C7orf25, C7orf57, C8G,
C8orf33, C8orf44, C8orf58, C8orf74, C8orf76, C8orf82, C8orf88, C9, C9orf40, C9orf43, C9orf72, C9orf78, C9orf85, CA11, CA12, CA13, CA2, CA5B, CA8, CAAP1, CAB39, CAB39L, CABIN1, CABLES1, CABLES2,
CABYR, CACFD1, CACNA1A, CACNA1D, CACNA1E, CACNA1H, CACNA1S, CACNA2D4, CACNB1, CACNB3, CACTIN, CACUL1, CACYBP, CAD, CADM1, CADM4, CADPS, CADPS2, CAGE1, CALB1, CALB2, CALCOCO1, CALCOCO2, CALCR, CALD1,
CALHM2, CALHM5, CALM1, CALM2, CALM3, CALN1, CALR, CALR3, CALU, CALY, CAMK1, CAMK2A, CAMK2B, CAMK2D, CAMK2G, CAMK2N1, CAMK2N2, CAMKMT, CAMKV, CAMLG, CAMP, CAMSAP1, CAMSAP2, CAMSAP3, CAMTA1,
CAMTA2, CAND1, CANT1, CANX, CAP1, CAP2, CAPG, CAPN1, CAPN10, CAPN11, CAPN13, CAPN15, CAPN2, CAPN5, CAPN7, CAPN8, CAPNS1, CAPRIN1, CAPRIN2, CAPS2, CAPZA1, CAPZA2, CAPZB, CARD10, CARD14,
CARD19, CARD8, CARD9, CARF, CARHSP1, CARINH, CARM1, CARMIL1, CARMIL3, CARNMT1, CARS1, CARS2, CASC3, CASK, CASKIN2, CASP10, CASP2, CASP3, CASP4, CASP6, CASP7, CASP8, CASP9, CASS4, CAST,
CASTOR1, CASTOR2, CASTOR3P, CASZ1, CAT, CATSPERD, CATSPERE, CATSPERG, CATSPERT, CAV1, CAV2, CBARP, CBFA2T2, CBFA2T3, CBFB, CBL, CBLB, CBLC, CBLL1, CBLL2, CBR1, CBR4, CBX1, CBX2, CBX3,
CBX4, CBX5, CBX6, CBX8, CBY1, CC2D1A, CC2D1B, CC2D2B, CCAR1, CCAR2, CCDC102B, CCDC106, CCDC107, CCDC112, CCDC117, CCDC12, CCDC121, CCDC122, CCDC124, CCDC125, CCDC126, CCDC127, CCDC13, CCDC134, CCDC137,
CCDC138, CCDC142, CCDC144NL, CCDC146, CCDC148, CCDC15, CCDC150, CCDC157, CCDC159, CCDC163, CCDC167, CCDC169, CCDC170, CCDC171, CCDC174, CCDC18, CCDC180, CCDC186, CCDC191, CCDC192, CCDC197, CCDC22, CCDC24, CCDC25, CCDC28A,
CCDC28A-AS1, CCDC28B, CCDC30, CCDC32, CCDC33, CCDC34, CCDC38, CCDC39, CCDC40, CCDC43, CCDC47, CCDC51, CCDC57, CCDC59, CCDC6, CCDC61, CCDC66, CCDC7, CCDC71, CCDC71L, CCDC74A, CCDC77, CCDC78, CCDC82, CCDC83,
CCDC85A, CCDC85B, CCDC85C, CCDC86, CCDC87, CCDC88A, CCDC88B, CCDC88C, CCDC9, CCDC90B, CCDC91, CCDC92, CCDC93, CCDC97, CCDC9B, CCHCR1, CCK, CCKBR, CCL15, CCL15-CCL14, CCL20, CCL27, CCM2, CCN1, CCN2,
CCNA2, CCNB1, CCNB1IP1, CCNB2, CCNB3, CCNC, CCND1, CCND3, CCNDBP1, CCNE1, CCNE2, CCNF, CCNG1, CCNG2, CCNH, CCNI, CCNI2, CCNJ, CCNK, CCNL1, CCNL2, CCNO, CCNP, CCNT1, CCNT2,
CCNYL1, CCP110, CCPG1, CCR3, CCRL2, CCS, CCSAP, CCSER1, CCSER2, CCT2, CCT3, CCT4, CCT5, CCT6A, CCT6B, CCT7, CCT8, CCZ1, CCZ1B, CD109, CD151, CD164, CD19, CD209, CD22,
CD226, CD247, CD276, CD2AP, CD2BP2, CD320, CD37, CD46, CD47, CD5, CD55, CD58, CD59, CD6, CD63, CD68, CD7, CD72, CD86, CD8A, CD99, CD99L2, CDA, CDADC1, CDAN1,
CDC123, CDC14A, CDC14B, CDC16, CDC20, CDC23, CDC25A, CDC25B, CDC25C, CDC26, CDC27, CDC34, CDC37, CDC37L1, CDC40, CDC42, CDC42BPA, CDC42BPB, CDC42BPG, CDC42EP1, CDC42EP2, CDC42EP4, CDC42SE1, CDC42SE2, CDC45,
CDC50A, CDC5L, CDC6, CDC7, CDC73, CDCA2, CDCA3, CDCA4, CDCA5, CDCA7, CDCA7L, CDCA8, CDH1, CDH15, CDH16, CDH23, CDH24, CDH3, CDHR2, CDHR3, CDHR4, CDIN1, CDIP1, CDIPT, CDK1,
CDK10, CDK11A, CDK11B, CDK12, CDK13, CDK16, CDK17, CDK18, CDK19, CDK2, CDK20, CDK2AP2, CDK3, CDK4, CDK5, CDK5R1, CDK5RAP1, CDK5RAP2, CDK5RAP3, CDK6, CDK7, CDK8, CDK9, CDKAL1, CDKL1,
CDKL2, CDKL3, CDKL5, CDKN1A, CDKN1B, CDKN1C, CDKN2AIP, CDKN2B, CDKN2C, CDKN2D, CDKN3, CDNF, CDON, CDPF1, CDR2, CDR2L, CDS1, CDS2, CDT1, CDV3, CDX1, CDX2, CDYL, CEACAM8, CEBPA,
CEBPB, CEBPG, CEBPZ, CEBPZOS, CECR2, CELA3B, CELF1, CELF3, CELF4, CELF5, CELF6, CELSR1, CELSR2, CELSR3, CEMIP, CEMIP2, CEMP1, CENATAC, CENPA, CENPBD1P, CENPC, CENPE, CENPF, CENPH, CENPI,
CENPK, CENPL, CENPM, CENPN, CENPO, CENPP, CENPQ, CENPS, CENPS-CORT, CENPT, CENPU, CENPW, CENPX, CEP104, CEP112, CEP120, CEP126, CEP128, CEP131, CEP135, CEP15, CEP152, CEP162, CEP164, CEP170,
CEP170B, CEP19, CEP192, CEP20, CEP250, CEP290, CEP295, CEP350, CEP41, CEP43, CEP44, CEP55, CEP57, CEP57L1, CEP63, CEP68, CEP70, CEP72, CEP76, CEP78, CEP83, CEP85, CEP85L, CEP89, CEP95,
CEPT1, CERCAM, CERK, CERS1, CERS5, CERS6, CERT1, CES2, CES3, CES5A, CETN2, CETN3, CFAP100, CFAP119, CFAP126, CFAP144, CFAP161, CFAP184, CFAP20, CFAP206, CFAP20DC, CFAP210, CFAP221, CFAP263, CFAP276,
CFAP298, CFAP298-TCP10L, CFAP299, CFAP36, CFAP410, CFAP418, CFAP43, CFAP45, CFAP46, CFAP52, CFAP53, CFAP54, CFAP57, CFAP58, CFAP61, CFAP68, CFAP69, CFAP70, CFAP73, CFAP90, CFAP91, CFAP92, CFAP95, CFAP96, CFAP97,
CFAP97D1, CFAP99, CFB, CFDP1, CFL1, CFL2, CFLAR, CFTR, CGB7, CGGBP1, CGNL1, CGREF1, CGRRF1, CHAC1, CHAC2, CHAF1A, CHAF1B, CHAMP1, CHCHD1, CHCHD10, CHCHD2, CHCHD3, CHCHD4, CHCHD5, CHCHD6,
CHCT1, CHD1, CHD1L, CHD2, CHD3, CHD6, CHD8, CHD9, CHDH, CHEK1, CHEK2, CHERP, CHFR, CHGB, CHI3L2, CHIC1, CHIC2, CHID1, CHIT1, CHKA, CHKB, CHKB-CPT1B, CHLSN, CHM, CHML,
CHMP1A, CHMP1B, CHMP2A, CHMP2B, CHMP3, CHMP4A, CHMP4B, CHMP4C, CHMP5, CHMP7, CHN1, CHORDC1, CHP1, CHPF, CHPF2, CHPT1, CHRAC1, CHRM1, CHRM4, CHRNA7, CHRNB1, CHRNB4, CHRNE, CHST12, CHST13,
CHST15, CHSY1, CHTF18, CHTF8, CHTOP, CHUK, CHURC1, CHURC1-FNTB, CIAO1, CIAO2A, CIAO2B, CIAO3, CIAPIN1, CIART, CIB1, CIB2, CIC, CILK1, CILP, CIMIP5, CINP, CIP2A, CIPC, CIRBP, CIRSR,
CISD1, CISD2, CISD3, CISH, CIT, CITED1, CITED2, CITED4, CIZ1, CKAP2, CKAP2L, CKAP5, CKB, CKLF, CKLF-CMTM1, CKS1B, CKS2, CLASP1, CLASP2, CLASRP, CLBA1, CLCC1, CLCF1, CLCN2, CLCN3,
CLCN5, CLCN6, CLCN7, CLDN12, CLDN16, CLDN23, CLDN3, CLDN4, CLDN6, CLDN7, CLDND1, CLDND2, CLEC12B, CLEC16A, CLEC17A, CLEC18B, CLHC1, CLIC1, CLIC2, CLIC3, CLIC4, CLINT1, CLIP1, CLK1, CLK2,
CLK3, CLK4, CLMB, CLN3, CLN5, CLN6, CLN8, CLNS1A, CLOCK, CLP1, CLPB, CLPP, CLPSL2, CLPTM1, CLPTM1L, CLPX, CLRN3, CLSPN, CLSTN1, CLSTN2, CLTA, CLTB, CLTC, CLTCL1, CLUH,
CLUL1, CMBL, CMC1, CMC2, CMC4, CMSS1, CMTM3, CMTM7, CMTR1, CMTR2, CNBD2, CNBP, CNDP2, CNEP1R1, CNGA1, CNGA4, CNGB1, CNIH1, CNIH2, CNIH3, CNIH4, CNKSR1, CNKSR3, CNN3, CNNM1,
CNNM2, CNNM3, CNNM4, CNOT1, CNOT10, CNOT11, CNOT12, CNOT2, CNOT3, CNOT4, CNOT6, CNOT6L, CNOT7, CNOT8, CNOT9, CNP, CNPPD1, CNPY1, CNPY2, CNPY3, CNPY4, CNR1, CNST, CNTD1, CNTN1,
CNTN4, CNTN5, CNTNAP2, CNTRL, CNTROB, COA1, COA3, COA4, COA5, COA6, COA7, COA8, COASY, COBL, COCH, COG1, COG2, COG3, COG4, COG5, COG6, COG7, COG8, COIL, COL12A1,
COL13A1, COL14A1, COL16A1, COL17A1, COL18A1, COL20A1, COL21A1, COL23A1, COL27A1, COL4A2, COL5A1, COL6A1, COL6A3, COL7A1, COLEC11, COLGALT1, COMMD1, COMMD10, COMMD2, COMMD3, COMMD3-BMI1, COMMD4, COMMD5, COMMD6, COMMD8,
COMMD9, COMTD1, COP1, COPA, COPB2, COPE, COPG1, COPG2, COPS2, COPS3, COPS4, COPS5, COPS6, COPS7A, COPS7B, COPS8, COPS9, COPZ1, COQ10A, COQ10B, COQ2, COQ3, COQ4, COQ5, COQ6,
COQ7, COQ8A, COQ8B, COQ9, CORO1A, CORO1B, CORO1C, CORO2A, CORO2B, CORO7, CORO7-PAM16, COTL1, COX10, COX14, COX15, COX16, COX17, COX18, COX19, COX20, COX4I1, COX5A, COX5B, COX6A1, COX6B1,
COX6C, COX7A2, COX7A2L, COX8A, COXFA4, COXFA4L2, CP, CPA1, CPAMD8, CPAP, CPD, CPEB1, CPEB2, CPEB3, CPEB4, CPED1, CPLANE1, CPLANE2, CPLX1, CPLX2, CPLX3, CPM, CPNE1, CPNE2, CPNE4,
CPNE7, CPNE8, CPOX, CPPED1, CPQ, CPS1, CPSF1, CPSF2, CPSF3, CPSF4, CPSF6, CPSF7, CPT1C, CPTP, CPXM1, CR1L, CR2, CRABP2, CRACD, CRACR2A, CRACR2B, CRADD, CRAMP1, CRAT, CRB3,
CRBN, CREB1, CREB3, CREB3L1, CREB3L2, CREB3L4, CREB5, CREBBP, CREBL2, CREBRF, CREBZF, CREG1, CREG2, CRELD1, CRELD2, CREM, CRIM1, CRIP2, CRIPAK, CRIPT, CRISPLD2, CRK, CRKL, CRLF3, CRLS1,
CRMP1, CRNKL1, CROCC, CROT, CRTAC1, CRTC1, CRTC2, CRY1, CRY2, CRYBA2, CRYBG1, CRYBG2, CRYL1, CRYM, CRYZ, CS, CSAD, CSAG1, CSDE1, CSE1L, CSF1, CSF1R, CSF2RA, CSF2RB, CSF3R,
CSGALNACT2, CSK, CSKMT, CSMD1, CSNK1A1, CSNK1D, CSNK1E, CSNK1G1, CSNK1G2, CSNK1G3, CSNK2A1, CSNK2A2, CSNK2B, CSPP1, CSRNP2, CSRP1, CSRP2, CSTF1, CSTF2, CSTF2T, CSTF3, CSTPP1, CT45A1, CT62, CTBP2,
CTC1, CTCF, CTCFL, CTDNEP1, CTDP1, CTDSP1, CTDSP2, CTDSPL2, CTF1, CTH, CTHRC1, CTIF, CTNNA1, CTNNA2, CTNNAL1, CTNNB1, CTNNBIP1, CTNNBL1, CTNND2, CTNS, CTPS1, CTR9, CTRB1, CTRB2, CTRC,
CTSA, CTSB, CTSC, CTSD, CTSF, CTSV, CTTN, CTTNBP2, CTTNBP2NL, CTU1, CTU2, CTXN2, CUEDC1, CUEDC2, CUL2, CUL3, CUL4A, CUL4B, CUL5, CUL7, CUL9, CUTA, CUTC, CUX1, CWC15,
CWC25, CWC27, CWF19L1, CWF19L2, CXADR, CXCL16, CXCL17, CXCL2, CXCL3, CXorf38, CXorf58, CXXC1, CXXC4, CYB561, CYB561A3, CYB561D1, CYB561D2, CYB5A, CYB5B, CYB5D1, CYB5D2, CYB5R4, CYB5R5, CYBA, CYBC1,
CYBRD1, CYC1, CYCS, CYFIP1, CYLD, CYP11B1, CYP17A1, CYP20A1, CYP26A1, CYP26B1, CYP2J2, CYP2R1, CYP2U1, CYP39A1, CYP46A1, CYP4B1, CYP4F11, CYP4F12, CYP4F22, CYP4F3, CYP4V2, CYP4X1, CYP51A1, CYREN, CYRIB,
CYSRT1, CYSTM1, CYTH1, CYTH2, CYTH3, CZIB, D2HGDH, DAAM1, DAB1, DAB2, DAB2IP, DACH1, DACT3, DAD1, DAG1, DAGLA, DAGLB, DALRD3, DAND5, DAO, DAP, DAP3, DAPK3, DARS1, DARS2,
DAXX, DAZAP1, DAZAP2, DBF4, DBF4B, DBI, DBN1, DBNDD2, DBNL, DBP, DBR1, DBT, DCAF1, DCAF10, DCAF11, DCAF12, DCAF13, DCAF15, DCAF16, DCAF17, DCAF4, DCAF5, DCAF6, DCAF7, DCAF8,
DCAKD, DCBLD1, DCBLD2, DCDC2, DCDC2B, DCK, DCLRE1A, DCLRE1B, DCLRE1C, DCP1A, DCP1B, DCP2, DCPH1, DCSTAMP, DCTD, DCTN1, DCTN2, DCTN3, DCTN4, DCTN5, DCTPP1, DCUN1D2, DCUN1D3, DCUN1D4, DCUN1D5,
DCXR, DDA1, DDAH2, DDB1, DDB2, DDC, DDHD1, DDHD2, DDI2, DDIAS, DDIT3, DDIT4, DDN, DDOST, DDR1, DDRGK1, DDX1, DDX10, DDX11, DDX17, DDX18, DDX19A, DDX19B, DDX21, DDX23,
DDX24, DDX25, DDX27, DDX28, DDX31, DDX39A, DDX39B, DDX3X, DDX3Y, DDX41, DDX42, DDX43, DDX46, DDX47, DDX49, DDX5, DDX50, DDX51, DDX54, DDX55, DDX56, DDX59, DDX6, DDX60L, DEAF1,
DECR1, DECR2, DEDD, DEDD2, DEF6, DEF8, DEFB115, DEFB116, DEFB124, DEK, DELE1, DELEC1, DEMA1, DENND1A, DENND1B, DENND1C, DENND2B, DENND2C, DENND2D, DENND3, DENND4A, DENND4B, DENND4C, DENND5A, DENND5B,
DENND6A, DENND6B, DENR, DEPDC1, DEPDC1B, DEPDC4, DEPDC5, DEPDC7, DEPP1, DEPTOR, DERA, DERL1, DERL2, DERL3, DERPC, DESI1, DESI2, DET1, DEXI, DFFA, DFFB, DGAT1, DGAT2, DGCR2, DGCR6L,
DGCR8, DGKA, DGKE, DGKG, DGKH, DGKQ, DGKZ, DGLUCY, DGUOK, DHCR24, DHCR7, DHDDS, DHFR, DHFR2, DHODH, DHPS, DHRS1, DHRS12, DHRS13, DHRS2, DHRS3, DHRS7B, DHTKD1, DHX15, DHX16,
DHX29, DHX30, DHX32, DHX33, DHX34, DHX35, DHX36, DHX37, DHX38, DHX40, DHX57, DHX58, DHX8, DHX9, DIABLO, DIAPH1, DIAPH2, DIAPH3, DICER1, DIDO1, DIMT1, DIO1, DIP2A, DIP2B, DIPK2A,
DIRAS1, DIRAS2, DIS3, DIS3L, DIS3L2, DISC1, DISP2, DISP3, DIXDC1, DKC1, DKK1, DKKL1, DLAT, DLC1, DLD, DLEU1, DLG1, DLG2, DLG3, DLG4, DLG5, DLGAP2, DLGAP4, DLGAP5, DLL1,
DLL3, DLL4, DLST, DLX2, DLX4, DLX5, DLX6, DMAC2, DMAC2L, DMAP1, DMGDH, DMKN, DMPK, DMRT2, DMTF1, DMWD, DMXL1, DMXL2, DNA2, DNAAF1, DNAAF10, DNAAF11, DNAAF19, DNAAF2, DNAAF3,
DNAAF4, DNAAF5, DNAAF6, DNAAF8, DNAAF9, DNAH11, DNAH14, DNAH2, DNAH3, DNAH7, DNAH9, DNAI1, DNAI4, DNAI7, DNAJA1, DNAJA2, DNAJA3, DNAJB1, DNAJB11, DNAJB12, DNAJB2, DNAJB4, DNAJB5, DNAJB6, DNAJB9,
DNAJC1, DNAJC10, DNAJC11, DNAJC12, DNAJC13, DNAJC14, DNAJC16, DNAJC17, DNAJC18, DNAJC19, DNAJC2, DNAJC21, DNAJC24, DNAJC25, DNAJC25-GNG10, DNAJC27, DNAJC28, DNAJC3, DNAJC30, DNAJC4, DNAJC5, DNAJC6, DNAJC7, DNAJC8, DNAL1,
DNAL4, DNALI1, DNASE1, DNASE1L1, DNASE1L2, DNASE1L3, DNASE2, DND1, DNHD1, DNLZ, DNM1, DNM1L, DNM2, DNMBP, DNMT1, DNMT3A, DNMT3B, DNPEP, DNPH1, DNTTIP1, DNTTIP2, DOC2A, DOC2B, DOCK1, DOCK11,
DOCK4, DOCK6, DOCK8, DOCK9, DOHH, DOK1, DOK7, DOLK, DOLPP1, DONSON, DOP1A, DOP1B, DORIP1, DOT1L, DPAGT1, DPCD, DPEP1, DPF1, DPF2, DPF3, DPH1, DPH2, DPH3, DPH5, DPH6,
DPH7, DPM1, DPM2, DPM3, DPP3, DPP6, DPP7, DPP8, DPP9, DPY19L1, DPY19L3, DPY19L4, DPY30, DPYSL2, DPYSL3, DPYSL4, DQX1, DR1, DRAM1, DRAM2, DRAP1, DRAXIN, DRC10, DRC12, DRC2,
DRC3, DRC4, DRC5, DRC7, DRC8, DRC9, DRG1, DRG2, DROSHA, DSCC1, DSCR4, DSCR8, DSE, DSN1, DSP, DST, DSTN, DSTYK, DTD1, DTD2, DTL, DTNA, DTNB, DTNBP1, DTWD1,
DTWD2, DTX1, DTX3L, DTX4, DTYMK, DUS1L, DUS2, DUS3L, DUS4L, DUSP1, DUSP10, DUSP11, DUSP12, DUSP14, DUSP16, DUSP18, DUSP19, DUSP2, DUSP23, DUSP28, DUSP4, DUSP5, DUSP6, DUSP7, DUSP9,
DUT, DVL1, DVL2, DVL3, DXO, DYM, DYNC1H1, DYNC1I2, DYNC1LI1, DYNC1LI2, DYNC2H1, DYNC2I1, DYNC2I2, DYNC2LI1, DYNLL1, DYNLRB1, DYNLRB2, DYNLT1, DYNLT2, DYNLT2B, DYNLT3, DYNLT4, DYRK1A, DYRK1B, DYRK2,
DYRK3, DYRK4, DYSF, DZANK1, DZIP1, DZIP1L, DZIP3, E2F1, E2F2, E2F3, E2F4, E2F5, E2F6, E2F7, E2F8, E4F1, EAF1, EAF2, EAPP, EARS2, EBAG9, EBF1, EBF2, EBF4, EBNA1BP2,
EBP, EBPL, ECD, ECE1, ECE2, ECH1, ECHDC1, ECHDC2, ECHDC3, ECI1, ECI2, ECPAS, ECSIT, ECT2, EDA2R, EDC3, EDC4, EDDM13, EDEM1, EDEM2, EDEM3, EDF1, EDN1, EDN2, EDRF1,
EEA1, EED, EEF1A1, EEF1A2, EEF1AKMT1, EEF1AKMT2, EEF1AKMT3, EEF1AKMT4, EEF1AKMT4-ECE2, EEF1B2, EEF1D, EEF1E1, EEF1E1-BLOC1S5, EEF1G, EEF2, EEF2K, EEF2KMT, EEFSEC, EEIG1, EEPD1, EFCAB10, EFCAB11, EFCAB12, EFCAB13, EFCAB14

Transcription factor: MNT (MAX network transcriptional repressor)
